microRNA set: RP11-373E16.1
Species: Homo sapiens
Database: miEAA, NPInter mature

microRNAs (4):
- hsa-miR-6504-3p
- hsa-miR-431-5p
- hsa-miR-652-3p
- hsa-miR-370-3p
